Organism: Homo sapiens
Source: miEAA, miRPathDB GO Biological process mature

microRNAs (2):
hsa-miR-200a-5p, hsa-miR-223-3p

microRNA set: cell differentiation involved in metanephros development
